GO term: forebrain neuron differentiation
Species: Sus scrofa
Database: Gene Ontology annotations
Description: The process in which a relatively unspecialized cell acquires specialized features of a neuron that will reside in the forebrain.
Identifier: GO:0021879
Parent terms: is a central nervous system neuron differentiation; part of forebrain generation of neurons
Child terms with annotated genes: striatal medium spiny neuron differentiation (1); forebrain neuron fate commitment (1); forebrain neuron development (12); cerebral cortex neuron differentiation (6)
Aspect: biological process
Evidence codes: IEA electronic annotation

Genes annotated directly (1):
- CSF1R (colony stimulating factor 1 receptor): involved in, IEA

Further genes annotated to more specific terms (20):
- BLOC1S2 (biogenesis of lysosomal organelles complex 1 subunit 2)
- PLXNA3 (plexin A3)
- TBR1 (T-box brain transcription factor 1)
- UQCRQ (ubiquinol-cytochrome c reductase complex III subunit VII)
- NRP2 (neuropilin 2)
- ZMIZ1 (zinc finger MIZ-type containing 1)
- LHX8 (LIM homeobox 8)
- SEMA3E (semaphorin 3E)
- SCYL2 (SCY1 like pseudokinase 2)
- NRP1 (neuropilin 1)
- NDNF (neuron derived neurotrophic factor)
- RAPGEF2 (Rap guanine nucleotide exchange factor 2)
- PLXNA1 (plexin A1)
- OGDH (oxoglutarate dehydrogenase)
- INHBA (inhibin subunit beta A)
- SIN3A (SIN3 transcription regulator family member A)
- C21orf91
- ASCL1 (achaete-scute family bHLH transcription factor 1)
- TOX (thymocyte selection associated high mobility group box)
- CHD5 (chromodomain helicase DNA binding protein 5)
